microRNA set: RHBDD3
Species: Homo sapiens
Database: miEAA, NPInter mature

microRNAs (6):
hsa-miR-3139 hsa-miR-22-3p hsa-miR-532-3p hsa-miR-708-3p hsa-miR-28-3p hsa-miR-6884-5p
